Organism: Homo sapiens
Source: Harmonizome dataset HPO Gene-Disease Associations
Set type: phenotype
Association: gene-phenotype associations by mapping disease genes to disease phenotypes
Measurement: association by data aggregation

Genes (13):
- GJB2 (gap junction protein beta 2)
- MNX1 (motor neuron and pancreas homeobox 1)
- PSTPIP1 (proline-serine-threonine phosphatase interacting protein 1)
- IL10RA (interleukin 10 receptor subunit alpha)
- CTSC (cathepsin C)
- BTK (Bruton tyrosine kinase)
- NCF1 (neutrophil cytosolic factor 1)
- PSENEN (presenilin enhancer, gamma-secretase subunit)
- NCF2 (neutrophil cytosolic factor 2)
- CYBA (cytochrome b-245 alpha chain)
- LYST (lysosomal trafficking regulator)
- CYBB (cytochrome b-245 beta chain)
- PSEN1 (presenilin 1)

Gene list: recurrent bacterial skin infections
Increased susceptibility to bacterial infections of the skin, as manifested by recurrent episodes of infectious dermatitis. (Human Phenotype Ontology, HP_0005406)
Link: http://compbio.charite.de/hpoweb/showterm?id=HP:0005406
